Gene list: PMC5356597 F3
Species: Homo sapiens
Database: Enrichr library PFOCR Pathways 2023
Study: PMC5356597
Set type: genes read from a pathway figure of a published paper
Resource: https://pfocr.wikipathways.org/

Genes (15):
- BUB3 (BUB3 mitotic checkpoint protein)
- CD14 (CD14 molecule)
- CDC25A (cell division cycle 25A)
- CDC45 (cell division cycle 45)
- CDC7 (cell division cycle 7)
- CDK2 (cyclin dependent kinase 2)
- CDK7 (cyclin dependent kinase 7)
- DBF4 (DBF4-CDC7 kinase regulatory subunit)
- E2F1 (E2F transcription factor 1)
- E2F4 (E2F transcription factor 4)
- MCM2 (minichromosome maintenance complex component 2)
- MDM2 (MDM2 proto-oncogene)
- PCNA (proliferating cell nuclear antigen)
- RAD21 (RAD21 cohesin complex component)
- SKP2 (S-phase kinase associated protein 2)
